Cercopithecine herpesvirus 1 (strain E2490): curated Gene Ontology annotations
Source: UniProt-GOA
Evidence codes: ISS sequence or structural similarity

host cell cytoplasm (cellular component, GO:0030430)
- US12 (ICP47 protein): located in, ISS

host cell nucleus (cellular component, GO:0042025)
- US12: located in, ISS
